Organism: Homo sapiens
Source: Enrichr library PFOCR Pathways 2023
Set type: genes read from a pathway figure of a published paper
Resource: https://pfocr.wikipathways.org/

Genes (12):
C1RB, C5, C2, MASP1, C1R, C1S1, C1RA, C1S2, TCN1, C1S, MASP2, C6

Gene set: PMC5026315 F1
Study: PMC5026315
